Gene set: G06356OH
Species: Homo sapiens
Database: Enrichr library GlyGen Glycosylated Proteins 2022
Set type: proteins carrying a glycan
Resource: https://www.glygen.org/

Genes (281):
IGF2R, MMRN1, ATRN, SERPINF1, DNAH11, TRAPPC8, CD40LG, COL6A1, F5, GOLM1, LAMC1, GPNMB, C5, EPB41L3, MPO, FGG, TNFRSF11B, CD59, ITGB3, C1RL, ADAMTS13, C4A, ITGA5, SLC3A2, TFRC,
APOD, CLN5, AFM, EPCAM, CFHR3, THBS2, HPX, SIRPB1, ADAMDEC1, COL6A2, FMOD, GPLD1, CP, POSTN, PECAM1, TNN, ANPEP, MAP10, HRG, MRC1, C4B, CD276, OLFML3, SERPINC1, LGALS3BP,
PTPRF, EFNB2, IGDCC4, ANGPTL6, VWF, LRP1, PON1, BST2, CAT, LRRC15, SULF1, CPVL, EFEMP2, DSC2, PLG, CFHR4, PTGDS, SERPINA3, ADGRF5, OMD, ITIH3, C9, LPA, FGA, F11,
C2, FN1, KIAA0232, CNTN3, ACP3, CTSL, TYRO3, LRG1, MPZL1, THBS1, CD109, ASGR2, CRB2, COL14A1, CD55, CEL, ORM1, FLT1, AMBP, CD163, HP, FSHB, C6, NRCAM, SIGLEC5,
B3GNT2, PTPRM, VCAM1, SERPING1, CD4, PLXNB2, SFRP4, DPP4, L1CAM, ICAM2, F2, SIGLEC7, TCN1, CFHR2, RHO, CLSTN2, SVEP1, SERPINA7, CSN1S1, SELENOP, CLU, AZGP1, SERPINA5, TNC, PRELP,
LAMP2, PEAK1, AHSG, LPL, FOLR1, MST1, PTGFRN, LAMA4, ALCAM, CNTN4, SHBG, KIT, APOB, SEZ6L2, PPP1R21, CFH, JUP, ECM1, CD44, LTBP1, C4BPB, ASAH1, SERPINA1, CFB, IL33R,
CFHR5, MCAM, ADAM17, HERC2, LUM, NRP1, CDH13, C1QA, VTN, ACE2, VIL1, SPARC, PGLYRP2, DKK3, ITGA6, MGAM, ITGB1, SCEL, C4BPA, FCGBP, TIMP1, PCDH9, VPS13A, MET, PLXNB1,
PTPRJ, MAN2A1, MERTK, PTK7, SERPINA10, F12, EPHB4, ITGAM, PDGFB, FETUB, SERPIND1, FGB, ITIH1, EMILIN1, EGFR, F13B, C8A, PLOD1, CPN2, KLKB1, JCHAIN, LCAT, IL1RAP, APOH, COL6A3,
HOXB3, MAN2B2, AGT, AGRN, NTRK2, NCAM1, CD14, COL12A1, SIRPA, SCARB2, IFNAR1, C8B, PROM1, HYOU1, GGH, ITGA2, BGN, NAGLU, A2M, ACE, CGA, ITIH2, KLK3, CDCP1, F10,
DSG2, LAMA1, IFNAR2, OGN, DCN, LCN2, CHL1, HEG1, CSF1R, ERAP2, BCAM, PAEP, LHB, LAMA2, NAGA, GNPTG, APCS, HELQ, ITIH4, SPON1, SERPINA4, AFP, TMPRSS2, ECE1, AEBP1,
CFHR1, SERPINA6, GLG1, IGFALS, ORM2, ADAM15, CFI, ASPN, NAV3, LAMA5, CR1, BUB1B, PCDH11X, GAPDH, HSPG2, LAMP1, BTN1A1, LARP6, PIGR, APOM, SAA4, PTPRC, TF, KMT5B, LTF,
GGT1, PIP, UMOD, KNG1, COL5A1, OSMR
